Cell type: Cell cycling cells, Blood
Species: Mus musculus
Database: singleCellBase
Papers: The E3 ubiquitin ligase SPOP controls resolution of systemic inflammation by triggering MYD88 degradation
Tissue: Blood

Markers, PMID 31406379 (3):
- Mki67 (antigen identified by monoclonal antibody Ki 67)
- Cdc20 (cell division cycle 20)
- Ccnb2 (cyclin B2)
